Organism: Homo sapiens
Source: Harmonizome dataset GAD Gene-Disease Associations
Set type: disease
Association: gene-disease associations curated from genetic association studies
Measurement: genetic association by data aggregation from genome-wide association and other genetic association studies

Genes (13):
- APOB (apolipoprotein B)
- APOE (apolipoprotein E)
- F13A1 (coagulation factor XIII A chain)
- F2 (coagulation factor II, thrombin)
- F5 (coagulation factor V)
- FGB (fibrinogen beta chain)
- HFE (homeostatic iron regulator)
- ITGA3 (integrin subunit alpha 3)
- MTHFR (methylenetetrahydrofolate reductase)
- NOS3 (nitric oxide synthase 3)
- PROCR (protein C receptor)
- SERPINE1 (serpin family E member 1)
- THBD (thrombomodulin)

Gene set: fetal loss, late
disease cluster belonging to disease group cardiovascular (Genetic Association Database)
